Gene list: RH4
Species: Homo sapiens
Database: Harmonizome dataset DepMap CRISPR Gene Dependency
Description: Alveolar Rhabdomyosarcoma cell line (Cancer Dependency Map)
Link: https://depmap.org/portal/cell_line/ACH-001765
Set type: cell line
Association: gene-cell line associations by sensitivity of cell line to gene knockdown
Measurement: relative cell proliferation

Genes (260):
KBTBD8, DCTD, ASCC2, QKI, MYOD1, ZC3H15, MAP3K4, PAX3, NSUN2, RNASEH2B, POTEC, TFDP2, B3GALT4, FANCG, LYPLA2, MBD3, VGLL3, PUS3, IRS1, KCNE2, AKT1, GADD45G, BRD3, STAG1, GTPBP1,
MSH2, LYSMD2, CENPU, NFE2L1, PEG3, MFAP2, UBTD2, GTF2I, DUS2, HDAC2, GPATCH8, SOX8, UBAP1L, ALDH1A2, MAPK14, MECR, FOXO1, MTA1, RNF25, MSL2, NPPB, FANCE, FANCC, NBPF3, FAM124A,
PPP2R3A, DRG1, TSHZ3, SMARCAL1, SLC25A35, ZBTB2, SS18L1, SLC35A5, CYP8B1, SRRM4, UBE2T, FAM193A, HDAC5, OR1J1, XRCC1, QPCTL, ABCC3, ZC3H4, H2BC18, PXK, PTK7, PROX1, DND1, FANCL, SRPK2,
IGF2, CREBBP, SH3TC1, POTEF, SYNGR3, MUCL3, OR1F1, ZKSCAN5, LCN10, CDK2AP1, ATMIN, SERPIND1, WDR35, SEC23IP, LPA, HLA-DOB, KRTAP9-8, ANKRD17, FAAP24, FANCA, RAB3IP, KRT12, FANCI, IGDCC3, CEP44,
HSP90AB1, IL12A, NOS1AP, IER3, RIMBP3, GGN, MINDY2, ZBTB18, FAAP100, OGFOD1, MATN1, DXO, FZR1, SPATS1, FBXW7, UBE3D, FGF8, PPP3CC, CREB5, GUCA2B, OXSM, RNASEH2A, RNFT2, PRAMEF14, SERINC5,
ZNF414, MATR3, PRB2, HADH, CENPX, ADAT2, CACNG2, PUM1, ACTC1, DTD1, LGALS12, ZEB2, FOXF1, BAZ1A, ZNF195, PTCRA, WSB2, DEAF1, GPRIN1, PRDX3, BLCAP, NKX2-5, BAIAP2L2, ETAA1, ERI2,
SCN11A, PTBP2, TFCP2, SAFB2, MAPK8, APOA4, NLRP10, CBLL1, PIK3IP1, FBRSL1, DCPS, TIGD7, CORT, P2RX7, VSTM4, PLCB2, MAPDA, ATF6B, PMVK, SIPA1L3, MAP2K3, VPS36, MBD3L1, OR51A4, FANCM,
CHST6, LRRC73, ABI2, UNC13D, MYCN, MAPKAPK2, MAF1, ATF5, IGF1R, TMEM200B, ASPM, FAM78B, FSD1, LRRC43, RNASEH2C, C1orf210, OR2C1, AQP9, SLFN11, LDLRAD2, KSR2, CHD5, PDXDC1, KRTAP4-4, UGT8,
FBXW10B, TLX3, NT5E, SLC6A5, TRNP1, PAX7, PGC, MRPL54, PPIH, CILK1, POU4F2, PDCD4, CLPX, SIAH2, GRIA2, CNTN4, STK10, LRRC37A3, AP3S1, STX6, CIB4, RCC2, POU3F3, TICAM2, SRRD,
TRNAU1AP, FAM227B, IFT80, MME, BRPF3, SERTAD3, LRRC59, WDR4, GOLGA3, AHDC1, MYL12A, IQCF6, TMCO6, HSD17B12, CWF19L1, FRMD3, REXO2, UBXN11, COMT, OR10Z1, DLK2, THOC6, MRPL22, TUBD1, TRMT61A,
DDI2, ESD, FXYD2, PPY, EHMT2, ANAPC13, VSTM2L, FGFR4, FASLG, TMC1
